# transferase activity, transferring acyl groups other than amino-acyl groups (GO:0016747)

Organism: Saccharomyces cerevisiae
Source: YeastEnrichr library GO Molecular Function 2018
Set type: genes annotated to a Gene Ontology molecular function

Genes (31):
- FAS1 (tetrafunctional fatty acid synthase subunit FAS1)
- LAG1 (sphingosine N-acyltransferase LAG1)
- SPT10 (Spt10p)
- YJL218W (acetyltransferase)
- GUP1 (O-acyltransferase)
- PFA4 (palmitoyltransferase PFA4)
- ECO1 (Eco1p)
- GPC1 (glycerophosphocholine acyltransferase)
- CAT2 (carnitine O-acetyltransferase CAT2)
- TAZ1 (lysophosphatidylcholine acyltransferase)
- ARE1 (sterol acyltransferase)
- YAT1 (carnitine O-acetyltransferase YAT1)
- LAC1 (sphingosine N-acyltransferase LAC1)
- GUP2 (putative O-acyltransferase)
- FAS2 (trifunctional fatty acid synthase subunit FAS2)
- AKR1 (palmitoyltransferase AKR1)
- ALE1 (lysophospholipid acyltransferase)
- ERF2 (palmitoyltransferase ERF2)
- QRI7 (putative N(6)-L-threonylcarbamoyladenine synthase)
- SAS4 (Sas4p)
- SAS5 (Sas5p)
- SWF1 (palmitoyltransferase SWF1)
- AKR2 (putative palmitoyltransferase AKR2)
- YAT2 (carnitine O-acetyltransferase YAT2)
- PFA5 (palmitoyltransferase PFA5)
- SAS2 (histone acetyltransferase)
- ARE2 (sterol acyltransferase)
- SHR5 (Shr5p)
- PFA3 (palmitoyltransferase PFA3)
- YKT6 (palmitoyltransferase YKT6)
- SUA5 (threonylcarbamoyladenylate synthase)
